Organism: Homo sapiens
Source: Rat Genome Database disease ontology annotations
Evidence codes: IAGP association of genotype and phenotype

Genes annotated directly (1):
- CREB3L3 (cAMP responsive element binding protein 3 like 3): IAGP from ClinVar; IAGP from OMIM; IAGP from ClinVar PMID:21666694; 3 more

Disease: HYPERTRIGLYCERIDEMIA 2
This is a disease is characterized by moderately to severely elevated plasma triglyceride levels, increased total cholesterol levels, and low levels of high density lipoprotein (HDL) cholesterol.
Identifier: DOID:9003618
Synonyms: CREB3L3-related condition; hypertriglyceridemia-2; HYTG2
Parent terms: is a Hypertriglyceridemia
